Organism: Homo sapiens
Source: Harmonizome dataset GO Molecular Function Annotations 2025
Set type: molecular function
Association: gene-molecular function associations from curated gene annotations
Measurement: association by literature curation

Genes (10):
NHERF1, ABCC9, LRRC26, PRKCA, AKAP9, LRRC38, SMDT1, AKT1, LRRC52, LRRC55

Gene list: channel activator activity
Link: http://amigo.geneontology.org/amigo/term/GO:0099103
